waves
Homo sapiens, Harmonizome dataset GeneRIF Biological Term Annotations

Set type: biological term
Association: gene-biological term associations from literature-supported statements describing functions of genes
Measurement: association by literature curation

Genes (23):
ANO1, ADRB2, MUC5AC, ATP2B1, IL10, MAPK1, WASF1, TRPM7, IL2, PDGFRA, MAPK3, FGF2, GJB2, PLCB1, ITPR3, MAPK14, TBXA2R, RAC1, NCKAP1L, ACTA1, PLN, ANK2, IL16
